Multifocal pattern dystrophy simulating fundus flavimaculatus ORPHA:99003
Homo sapiens, Enrichr library Orphanet Augmented 2021

Set type: genes associated with a disease
Resource: http://www.orphadata.org/

Genes (101):
- ZNF300P1 (zinc finger protein 300 pseudogene 1)
- FRY (FRY microtubule binding protein)
- ABCA8 (ATP binding cassette subfamily A member 8)
- DAAM2 (dishevelled associated activator of morphogenesis 2)
- RCAN2 (regulator of calcineurin 2)
- ITGA8 (integrin subunit alpha 8)
- ISLR (immunoglobulin superfamily containing leucine rich repeat)
- PAMR1 (peptidase domain containing associated with muscle regeneration 1)
- RASL12 (RAS like family 12)
- ABI3BP (ABI family member 3 binding protein)
- ZNF385D (zinc finger protein 385D)
- TNS1 (tensin 1)
- SERPINF1 (serpin family F member 1)
- GPRASP1 (G protein-coupled receptor associated sorting protein 1)
- DCN (decorin)
- PDE4DIP (phosphodiesterase 4D interacting protein)
- C1QTNF5 (C1q and TNF related 5)
- SERPING1 (serpin family G member 1)
- SGCD (sarcoglycan delta)
- GALNT15 (polypeptide N-acetylgalactosaminyltransferase 15)
- PDGFRA (platelet derived growth factor receptor alpha)
- FGF7 (fibroblast growth factor 7)
- ARMCX4 (armadillo repeat containing X-linked 4)
- NTM (neurotrimin)
- ADGRL4 (adhesion G protein-coupled receptor L4)
- SULF1 (sulfatase 1)
- SYNE1 (spectrin repeat containing nuclear envelope protein 1)
- RHOJ (ras homolog family member J)
- OLFML1 (olfactomedin like 1)
- PRELP (proline and arginine rich end leucine rich repeat protein)
- PTGDS (prostaglandin D2 synthase)
- ZNF662 (zinc finger protein 662)
- NKAPL (NFKB activating protein like)
- LRRC2 (leucine rich repeat containing 2)
- HHIPL1 (HHIP like 1)
- CDH11 (cadherin 11)
- RUNX1T1 (RUNX1 partner transcriptional co-repressor 1)
- FLRT2 (fibronectin leucine rich transmembrane protein 2)
- TSPYL3 (TSPY like 3)
- SSPN (sarcospan)
- LMOD1 (leiomodin 1)
- HHATL (hedgehog acyltransferase like)
- VSTM4 (V-set and transmembrane domain containing 4)
- FMOD (fibromodulin)
- MFAP4 (microfibril associated protein 4)
- PDGFRB (platelet derived growth factor receptor beta)
- RGN (regucalcin)
- PLN (phospholamban)
- HSPB2 (heat shock protein family B (small) member 2)
- ADAM33 (ADAM metallopeptidase domain 33)
- LAMA2 (laminin subunit alpha 2)
- GSTM2 (glutathione S-transferase mu 2)
- ZNF154 (zinc finger protein 154)
- TMEM35A (transmembrane protein 35A)
- PLPP7 (phospholipid phosphatase 7 (inactive))
- B3GALT2 (beta-1,3-galactosyltransferase 2)
- LDB2 (LIM domain binding 2)
- SGIP1 (SH3GL interacting endocytic adaptor 1)
- HSPB6 (heat shock protein family B (small) member 6)
- CALHM5 (calcium homeostasis modulator family member 5)
- PODN (podocan)
- CACNA1C (calcium voltage-gated channel subunit alpha1 C)
- KY (kyphoscoliosis peptidase)
- FIBIN (fin bud initiation factor homolog)
- HSPB7 (heat shock protein family B (small) member 7)
- ACVRL1 (activin A receptor like type 1)
- TCEAL7 (transcription elongation factor A like 7)
- ELN (elastin)
- EFEMP2 (EGF-like fibulin extracellular matrix protein 2)
- PRPH2 (peripherin 2)
- SYNPO2 (synaptopodin 2)
- CD248 (CD248 molecule)
- MEDAG (mesenteric estrogen dependent adipogenesis)
- PLPPR4 (phospholipid phosphatase related 4)
- GSTM5 (glutathione S-transferase mu 5)
- FAM162B (family with sequence similarity 162 member B)
- PNMA8B (PNMA family member 8B)
- FLT1 (fms related receptor tyrosine kinase 1)
- TEK (TEK receptor tyrosine kinase)
- CRYAB (crystallin alpha B)
- PENK (proenkephalin)
- ANGPTL1 (angiopoietin like 1)
- PHYHD1 (phytanoyl-CoA dioxygenase domain containing 1)
- GRIA3 (glutamate ionotropic receptor AMPA type subunit 3)
- ZNF135 (zinc finger protein 135)
- SLC1A7 (solute carrier family 1 member 7)
- PLAC9 (placenta associated 9)
- MRGPRF (MAS related GPR family member F)
- CLEC14A (C-type lectin domain containing 14A)
- ANGPTL2 (angiopoietin like 2)
- DOK5 (docking protein 5)
- ADAMTS5 (ADAM metallopeptidase with thrombospondin type 1 motif 5)
- NEGR1 (neuronal growth regulator 1)
- ATP1A2 (ATPase Na+/K+ transporting subunit alpha 2)
- CPXM2 (carboxypeptidase X, M14 family member 2)
- SERP2 (stress associated endoplasmic reticulum protein family member 2)
- IRAG1 (inositol 1,4,5-triphosphate receptor associated 1)
- COL1A2 (collagen type I alpha 2 chain)
- COX7A1 (cytochrome c oxidase subunit 7A1)
- ITIH5 (inter-alpha-trypsin inhibitor heavy chain 5)
- MAGI2 (membrane associated guanylate kinase, WW and PDZ domain containing 2)
